Organism: Homo sapiens
Source: Enrichr library Jensen COMPARTMENTS
Set type: proteins located in a subcellular compartment
Resource: http://compartments.jensenlab.org/

Genes (27):
BRCA2 PLK1 ANGPT1 CDK4 CDK3 BARD1 PALB2 UIMC1 E2F2 RGCC BABAM1 BRCC3 LGALS4 BRCA1 CCNB1 BRIP1 TP53BP1 CDK6 ETS1 E2F5 KCNH6 XRCC2 E2F3 E2F4 ABRAXAS1
UBE2I BABAM2

Gene list: BRCA1-B complex
